GO term: autoinducer AI-2 transmembrane transport
Species: Drosophila melanogaster
Database: Gene Ontology annotations
Description: The process in which (2R,4S)-2-methyltetrahydrofuran-2,3,3,4-tetrol (autoinducer AI-2) is transported across a membrane. AI-2 is produced by prokaryotes and is believed to play a role in quorum sensing.
Identifier: GO:1905887
Synonyms: (2R,4S)-2-methyltetrahydrofuran-2,3,3,4-tetrol transmembrane transport; AI-2 transmembrane transport; autoinducer 2 transmembrane transport
Parent terms: is a polyol transmembrane transport
Aspect: biological process
Evidence codes: IBA biological aspect of ancestor

Genes annotated directly (1):
- CG2698 (uncharacterized protein): involved in, IBA
